Organism: Mus musculus
Source: RegNetwork

Targets (309):
2310022B05Rik, 4921524J17Rik, 4921539E11Rik, 4930503E14Rik, 5430401F13Rik, Abca4, Acvr1c, Adcy9, Adss, AI597479, Akap10, Akap17b, Alg9, Ankhd1, Ankrd13a, Apbb2, Arf6, Arfgef2, Arrb1, Asic1, Asic2, Atl2, Atp2b2, Atrn, Atrx,
Aurka, Axin2, Baz2a, Bbx, BC048403, BC056474, Bltp3a, Bnc2, Bod1l, Brd10, Brsk1, Btaf1, Btk, C87436, Cacnb4, Camta1, Cand1, Caprin2, Carns1, Cavin4, Cbln2, Cbx1, Cbx5, Cc2d1b, Ccdc117,
Ccdc198, Ccp110, Cd19, Cd93, Cdc42ep3, Chd1l, Chd3, Chpf2, Chst4, Cited2, Cldn34b2, Cldn34b3, Cmas, Cmtm8, Cnn3, Cnot1, Cnot6, Cnppd1, Cog3, Col6a4, Copb1, Cpd, Cpeb3, Crtac1, Csnk1g1,
Ctnnb1, Dbp, Dcaf5, Dclk1, Dzip1l, Eef2k, Ehf, Elovl4, Elovl5, Emc8, Enah, Enpep, Epb41l3, Erbin, Exoc4, Fam98a, Fbrs, Fbxl20, Fbxo22, Fbxw2, Fst, Fubp1, Ganab, Gcn1, Gnpda1,
Golt1b, Gp2, Gpbp1l1, Gpr22, Gpr61, Gpr85, Gpr88, Grm5, Hc, Hcfc1, Hnrnph2, Hoxb6, Hoxd10, Hs3st6, Hsd11b2, Huwe1, Igdcc4, Igf2bp3, Il21, Inava, Ing1, Ing3, Isca2, Itsn1, Kat6b,
Kcnc1, Kcnh1, Khdc4, Kif21b, Kmt2a, Kmt5b, Lamb2, Lamc1, Ldb3, Lrrc58, Lsr, Luc7l3, Madd, Mageb4, Mapk4, Mapk7, Mapkapk3, Marchf6, Mark3, Mast4, Mat2a, Mbnl1, Mccc2, Me1, Memo1,
Mfap3, Mier1, Mkrn1, Mkrn3, Mlf1, Mllt3, Mn1, Mpp7, Mtdh, Mynn, Myo5b, N4bp1, Nabp1, Naga, Ncbp1, Nebl, Nefm, Nfatc3, Nfia, Nfib, Nop58, Ntaq1, Nup153, Orai1, Otud4,
Otud7a, Pafah1b2, Papola, Pcnp, Pdcd7, Pdzd8, Pgr, Pias1, Pick1, Pigb, Pigf, Plagl2, Plk3, Polr3d, Ppm1g, Ppp4r3b, Prkar2b, Proser1, Prpf39, Prss23, Psmd7, Ptgfrn, Ptp4a2, Ptpro, Qrfp,
Rab11a, Rab14, Rab5b, Rab9b, Rad17, Rad54l2, Rai14, Ralgds, Rapgef2, Rassf2, Raver2, Rbbp5, Rbm5, Rela, Ret, Retnlg, Rhoa, Rlim, Rmdn2, Rras2, Rsbn1l, Rtcb, Rtl8a, Rtl8b, Rtn4ip1,
Saraf, Sbno1, Scn8a, Scrib, Sdcbp, Serinc5, Setd7, Sgk1, Sh3bgrl2, Skp2, Slc12a2, Slc16a1, Slc35a1, Slc35a4, Slc6a17, Slc72a1, Slc7a13, Sln, Smad5, Smim48, Snrk, Snx27, Socs2, Sox9, Sptbn1,
Srpk1, Ssx2ip, St8sia3, Stam2, Stat3, Stc1, Stra13, Syncrip, Tacc2, Tbc1d1, Tbc1d14, Tbc1d15, Tbc1d30, Tead1, Tenm4, Terb2, Tmem229a, Tmem260, Tnfrsf12a, Tnrc18, Tnrc6a, Tor2a, Trappc11, Trim33, Troap,
Trp63, Tsc22d2, Ttpal, Tut7, Txlna, Ube2d1, Ube2e3, Ube2m, Ube4a, Ubp1, Ubr3, Ubr5, Ugt8a, Usp19, Usp47, Wac, Wasl, Wee1, Wnt8a, Yod1, Zbtb5, Zc3h11a, Zeb1, Zeb2, Zfand3,
Zfp292, Zfp362, Zfp410, Zfp451, Zfp513, Zfp697, Zfp91, Zic2, Zkscan8

Regulator: mmu-miR-690 (microRNA 690)
